Set: PMC9512672-mmc3.xlsx-EC2 Exclusive proteins-Unnamed 18 TCF15
Species: Homo sapiens
Database: Enrichr library Rummagene transcription factors
Study: PMC9512672
Set type: gene sets mined from supplementary tables of open-access papers
Resource: https://rummagene.com/

Genes (13):
PPM1G FCGBP ADH1B GPX7 PPM1B TJP1 UBE3A ADH1A RPS20 ADH1C MAP1B TMSB4X SPCS1
